Organism: Homo sapiens
Source: Harmonizome dataset GeneRIF Biological Term Annotations
Set type: biological term
Association: gene-biological term associations from literature-supported statements describing functions of genes
Measurement: association by literature curation

Genes (8):
- AQP2 (aquaporin 2)
- CYP2E1 (cytochrome P450 family 2 subfamily E member 1)
- DDC (dopa decarboxylase)
- HSP90AA1 (heat shock protein 90 alpha family class A member 1)
- NFAT5 (nuclear factor of activated T cells 5)
- NFKB1 (nuclear factor kappa B subunit 1)
- NUP88 (nucleoporin 88)
- PARP1 (poly(ADP-ribose) polymerase 1)

Gene list: tonebp
